# sterol transport

Organism: Mus musculus
Source: Gene Ontology annotations
Aspect: biological process
Evidence codes: IBA biological aspect of ancestor; IDA direct assay; IEA electronic annotation; IMP mutant phenotype; ISO sequence orthology; ISS sequence or structural similarity

The directed movement of sterols into, out of or within a cell, or between cells, by means of some agent such as a transporter or pore. Sterols are steroids with one or more hydroxyl groups and a hydrocarbon side-chain in the molecule.

Genes annotated directly (9):
- Abcg4 (ATP binding cassette subfamily G member 4): involved in, IMP PMID:18039927
- Abcg5 (ATP binding cassette subfamily G member 5): involved in, IDA PMID:16867993
- Abcg8 (ATP binding cassette subfamily G member 8): acts upstream of or within, IMP PMID:15040800 | involved in, IDA PMID:16867993
- Npc1 (NPC intracellular cholesterol transporter 1): acts upstream of or within, IMP PMID:21289032 | involved in, IBA
- Npc1l1 (NPC1 like intracellular cholesterol transporter 1): involved in, IBA
- Npc2 (NPC intracellular cholesterol transporter 2): acts upstream of or within, IMP PMID:21289032 | involved in, IEA
- Osbp (oxysterol binding protein): involved in, ISS; IEA; ISO
- Scp2 (sterol carrier protein 2, liver): acts upstream of or within, IMP (occurs in hepatocyte) PMID:20395534 | involved in, IEA
- Vapa (vesicle-associated membrane protein, associated protein A): involved in, IEA; ISO

Genes annotated directly: involved in, IEA (5):
Mttp, Pltp, Star, Tspo, Tspo2

Further genes annotated to more specific terms (70):
Abca1, Abca5, Abca7, Abca8a, Abca8b, Abcg1, Apoa1, Apoa2, Apoa4, Apoa5, Apob, Apoc1, Apoc2, Apoc3, Apoe, Apof, Apom, Arl8b, Arv1, Card6, Cav1, Cd36, Ces1a, Ces1e, Ces1f,
Ces1g, Cftr, Comt, Dctn1, Fabp1, Gramd1a, Gramd1b, Gramd1c, Hnf1a, Lcat, Ldlr, Ldlrap1, Lipa, Lipc, Lipg, Lrp6, Msr1, Osbpl1a, Osbpl2, Pip4k2a, Rab7, Relch, Rilp, Scarb1, Serac1,
Smpd1, Snord60, Soat1, Soat2, Spg11, Stard3, Stard3nl, Stard4, Stard5, Stx12, Syt7, Tpcn2, Tsku, Vapb, Vps4a, Vps4b, Vps51, Vps52, Vps53, Vps54

Identifier: GO:0015918
Parent terms: is a lipid transport; is a organic hydroxy compound transport
Child terms with annotated genes: cholesterol transport (81); intracellular sterol transport (33)
